GO term: meiotic spindle
Species: Mus musculus
Database: Gene Ontology annotations
Description: A spindle that forms as part of meiosis. Several proteins, such as budding yeast Spo21p, fission yeast Spo2 and Spo13, and C. elegans mei-1, localize specifically to the meiotic spindle and are absent from the mitotic spindle.
Identifier: GO:0072687
Parent terms: is a spindle
Child terms with annotated genes: meiotic spindle pole (2); meiotic spindle midzone (2)
Aspect: cellular component
Evidence codes: IBA biological aspect of ancestor; IDA direct assay

Genes annotated directly (18):
- Aspm (abnormal spindle microtubule assembly): located in, IDA PMID:23152892
- Aurka (aurora kinase A): located in, IDA PMID:14695913
- Bora (bora, aurora kinase A activator): located in, IDA (part of secondary oocyte; existence starts and ends during meiosis II) PMID:23610072
- Cntrl (centriolin): located in, IDA (part of primary oocyte) PMID:28075662; IDA (part of secondary oocyte) PMID:28075662
- Cpeb1 (cytoplasmic polyadenylation element binding protein 1): located in, IDA PMID:20668163
- Fbxo5 (F-box protein 5): located in, IDA PMID:15526037
- Gsk3b (glycogen synthase kinase 3 beta): is active in, IDA (part of oocyte) PMID:29228573
- Hspa2 (heat shock protein family A (Hsp70) member 2): located in, IDA PMID:24557841
- Mapk15 (mitogen-activated protein kinase 15): located in, IDA PMID:23351492
- Pnma5 (paraneoplastic antigen family 5): is active in, IDA (part of oocyte) PMID:29228573
- Rps6ka2 (ribosomal protein S6 kinase A2): located in, IDA PMID:15526037
- Rsph1 (radial spoke head 1 homolog (Chlamydomonas)): located in, IDA (part of primary spermatocyte) PMID:9578619; IDA (part of secondary spermatocyte) PMID:9578619
- Septin1 (septin 1): located in, IDA (part of oocyte) PMID:21932310
- Shcbp1l (Shc SH2-domain binding protein 1-like): is active in, IBA | located in, IDA PMID:24557841
- Sirt2 (sirtuin 2): located in, IDA PMID:24334550
- Ska1 (spindle and kinetochore associated complex subunit 1): located in, IDA PMID:22336914
- Ska2 (spindle and kinetochore associated complex subunit 2): located in, IDA PMID:22336914
- Ska3 (spindle and kinetochore associated complex subunit 3): located in, IDA PMID:22336914

Further genes annotated to more specific terms (3):
Kash5, Aurkc, Incenp
